Organism: Bos taurus
Source: Gene Ontology annotations
Aspect: cellular component
Evidence codes: IEA electronic annotation

Genes annotated directly (1):
- DIABLO (diablo IAP-binding mitochondrial protein): part of, IEA

GO term: survivin complex
A protein complex that negatively regulates apoptotic processes. Complex contains a component which belongs to the family of baculoviral IAP (inhibitor of apoptosis) repeat-containing proteins.
Identifier: GO:1990713
Synonyms: Baculoviral IAP repeat-containing protein 5 complex
Parent terms: is a nuclear protein-containing complex
